Set: langerhans cell sarcoma
Species: Homo sapiens
Database: Harmonizome dataset DISEASES Text-mining Gene-Disease Association Evidence Scores
Description: A histiocytic and dendritic cell cancer that derives_from the lymph nodes, derives_from the skin, derives_from the liver, derives_from the spleen and derives_from bones. (Human Disease Ontology, DOID_7146)
Set type: disease
Association: gene-disease associations from automated text-mining of biomedical literature
Measurement: association by text-mining

Genes (27):
- CD207 (CD207 molecule)
- TIMD4 (T cell immunoglobulin and mucin domain containing 4)
- CD68 (CD68 molecule)
- PDCD1LG2 (programmed cell death 1 ligand 2)
- LY75 (lymphocyte antigen 75)
- IGHV4-39 (immunoglobulin heavy variable 4-39)
- MLANA (melan-A)
- FSCN3 (fascin actin-bundling protein 3)
- FSCN2 (fascin actin-bundling protein 2, retinal)
- ARHGEF1 (Rho guanine nucleotide exchange factor 1)
- CD209 (CD209 molecule)
- LYVE1 (lymphatic vessel endothelial hyaluronan receptor 1)
- HBA1 (hemoglobin subunit alpha 1)
- FSCN1 (fascin actin-bundling protein 1)
- HBA2 (hemoglobin subunit alpha 2)
- PAX5 (paired box 5)
- MIB1 (MIB E3 ubiquitin protein ligase 1)
- LYZ (lysozyme)
- CD83 (CD83 molecule)
- PAX2 (paired box 2)
- CCNB1 (cyclin B1)
- H3-7 (H3.7 histone (putative))
- H3-3B (H3.3 histone B)
- H3-3A (H3.3 histone A)
- CD7 (CD7 molecule)
- CD33 (CD33 molecule)
- CD34 (CD34 molecule)
